Organism: Mus musculus
Source: Gene Ontology annotations
Aspect: biological process
Evidence codes: IDA direct assay; IEA electronic annotation; IMP mutant phenotype; ISO sequence orthology

Genes annotated directly (13):
- Rab29 (RAB29, member RAS oncogene family): involved in, ISO
- Vamp3 (vesicle-associated membrane protein 3): involved in, IDA PMID:20057356
- Snca (synuclein, alpha): involved in, ISO
- Scrib (scribbled planar cell polarity): involved in, IEA; ISO
- Psen1 (presenilin 1): involved in, IMP PMID:20208556; IEA
- Arap1 (ArfGAP with RhoGAP domain, ankyrin repeat and PH domain 1): involved in, ISO
- Ramp3 (receptor (calcitonin) activity modifying protein 3): involved in, IEA; ISO
- Nsf (N-ethylmaleimide sensitive fusion protein): involved in, IEA; ISO
- Anxa2 (annexin A2): involved in, IMP (regulates transport of Ldlr; part of negative regulation of low-density lipoprotein particle receptor catabolic process; part of positive regulation of low-density lipoprotein particle clearance; part of positive regulation of receptor-mediated endocytosis involved in cholesterol transport) PMID:22848640; IEA
- Inpp5f (inositol polyphosphate-5-phosphatase F): involved in, IMP PMID:25869669; IEA; ISO
- Psen2 (presenilin 2): involved in, IMP PMID:20208556; IEA
- Dab2 (disabled 2, mitogen-responsive phosphoprotein): involved in, IMP PMID:20881059
- Popdc1 (popeye domain cAMP effector 1): involved in, IDA PMID:20057356

Genes annotated directly: involved in, ISO; IEA (4):
Agtr1a, Ece1, Eps15, Nsg1

Complexes and other annotated entities (1):
- ANXA2-PCSK9 complex: involved in, IMP (regulates transport of Ldlr; part of negative regulation of low-density lipoprotein particle receptor catabolic process; part of positive regulation of low-density lipoprotein particle clearance; part of positive regulation of receptor-mediated endocytosis involved in cholesterol transport) PMID:22848640

GO term: positive regulation of receptor recycling
Any process that activates or increases the frequency, rate or extent of receptor recycling.
Identifier: GO:0001921
Synonyms: up regulation of receptor recycling; up-regulation of receptor recycling; upregulation of receptor recycling
Parent terms: is a regulation of receptor recycling; is a positive regulation of macromolecule metabolic process; is a positive regulation of signaling
Regulates: positively regulates receptor recycling
